GM2493
Homo sapiens, Harmonizome dataset BioGPS Cell Line Gene Expression Profiles

Set type: cell line
Association: gene-cell line associations by differential expression of gene across cell lines
Measurement: gene expression by microarray

High expression (1114):
RGS4, IFNW1, NLGN4Y, CDH13, TMEM209, ERICH1, EDNRA, ANKRD1, KIAA1654, ZNF484, KIAA0087, S100A3, FABP4, CNTNAP3B, MC4R, BPGM, COL6A3, TEK, PRR16, OPCML, EHD3, CMKLR2, GABRB2, INSL6, TMED7,
IFNG, LIN7C, JRKL, FEM1C, BTF3, MROH7, TREX2, INSRR, API5, ARSJ, SMG1, KIF3B, CLCNKB, ACTR2, YIPF5, UTP25, LDHA, PTX3, TACR3, GRM5, CRYAB, SOX1, SLC6A5, DCTN3, PCDHGA8,
P2RY1, JAK2, DNAJC24, MOCS2, BACE1, SSTR1, MYL12A, P4HA2, H2AC16, PDK1, CFAP45, LOX, NPTN, DELEC1, SUGCT, KRTAP1-1, MXRA5, LINC00312, XIAP, IL33, NABP1, SGCA, HBEGF, MAP3K7CL, ANGPT2,
KCNG1, CATSPERG, TLR4, FAP, ARHGEF9, SLITRK3, GALNT8, PELO, LOC145678, RBM3, GLIPR1, ZNF778, POP4, ABI3BP, IFT54, DNAJB4, TRPM3, ADGRE3, CAPN11, MAGEH1, ATP10D, TNNI3K, ANXA2P1, TRIM5, SLC13A4,
ZG16, IMPG1, NAGK, EIF4G2, DUSP21, MACIR, RANBP6, NCR3, DOCK10, ITGB1, GNG10, CRIM1, ZNF135, NME8, SFTPD, TAAR2, COL19A1, HTR1F, TAS2R16, SMAD5, ID2B, LRRFIP2, CETP, TXNDC15, RECQL,
KLF10, STK17A, SEC24D, AFAP1, FBN1, ZNF480, RPS2P45, MOS, CHIT1, DDX6, SCAMP1, BLTP3B, TRPC2, GPR107, COL5A1, LMAN1, CARF, IFNA2, SNRNP27, IGFBP1, MARCHF1, MORN1, NOX4, CALCRL, SULF1,
RBM12B-AS1, PRR5L, GPR176, FAT4, NPR3, CLCN4, COL15A1, DPPA4, HAS2, LMO7, KNG1, FCGR2C, SHROOM2, VGLL3, PCDHGA9, RRH, WNT4, NXT2, PPP2R2B, UPB1, TEP1, NXPE4, LOC100131510, SLC12A1, PPY,
MSANTD2, MPO, ESM1, PPFIBP1, CR1, KDELR3, AGXT, ASIP, LBX1, DNAJB14, LINC00472, PICALM, TCEAL9, ATP6AP2, EVI5, TBL2, SDHAF3, PGK1, PAAF1, ARL15, GPR31, CMA1, NPC1L1, DKK3, OTC,
LCE2B, LENEP, KPLCE, RAPGEF2, PLEKHB2, AVP, SNAPC3, B3GALT1, TMEM47, RND3, MCHR1, RBM48, PTGDR2, KRT84, DIXDC1, NMBR, NOL10, CCL8, SLC28A2, BLZF1, GSN-AS1, SOX18, ACSL4, SEC22B, STMN4,
SLC49A3, FMO1, ARFIP1, MSN, TREML2, PPIP5K2, PPP1CB, ZBTB44, MIR22HG, DDX42, DIAPH2-AS1, MS4A5, SKP1, MGC4859, CALM2, TTBK2, NDUFC2, SLC24A2, NEK11, NEAT1, HDAC9, ACTR3, APC, EDEM1, ATP8B4,
TRIM22, HCN4, CYB5R3, ADAM19, COL1A2, RP2, MACF1, FAM204A, CRBN, EMC7, CD59, TRAPPC13, ST8SIA5, STAMBPL1, MARCHF7, KLRF1, ADAMTSL2, MYCT1, TOX, EN1, PCSK1, PRTN3, MATN3, APOB, IL13RA2,
KCNE4, B3GALT2, PVT1, PTPRR, PCDHA6, NKX2-2, CMAHP, NDP, PHF14, CLDN16, MTNR1A, PDCD1LG2, OR7A5, SLC66A3, NDUFB6, LPAL2, GDF3, DTWD1, TVP23B, SENP7, MORF4L2, XCL1, RAP2C, TLR7, ARFGAP3,
CHRNB3, CHRM4, DOK5, CYP7B1, AHNAK, TTTY14, DSTN, POSTN, TIMM10B, SLC17A6, MYL6, ZNF493, CFAP46, PRKAA1, GP5, GOLT1B, OR2C1, ETS1, ASCL3, SEPTIN11, PPIL6, HMOX1, GRIP1, IFNA7, NREP,
GLRA2, PPP1R17, RIOK3, ECPAS, UFL1, TFPI, F2R, FUBP3, CCL13, SLC17A1, CPA3, C11orf58, OR6A2, RHOA, KRT35, OGFOD1, PJA2, PACS1, DOK1, RSRP1, AGO4, G6PC1, CUL4B, HLA-DQB2, RAP1B,
KCNA3, ITGB5, ATG12, LRP2, FSTL4, OLAH, PEX3, HTR3A, WNT1, TMEM267, NAV3, SMC5, IBTK, GOLIM4, LAMA1, SDC2, PRMT8, TTC21B, PDHA2, GPR88, TCP11L1, MOB4, ABHD5, KDM4D, POTEKP,
STAB1, HPGDS, ZNF83, FOXD2, SKIC3, MFAP5, RGP1, ANO3, CEACAM4, COL1A1, GJB5, LGALS1, MIP, NKX3-1, STAG1, MAGT1, FN3K, CSN3, CHRNA4, IL18BP, TRPC4, HCAR3, SPIN1, PTHLH, LRRC17,
MEFV, SYNE1, SH3BGR, PSG11, TNFSF4, KLHL28, ZNF550, ASPA, KIT, MT4, KCNAB1, CGA, TEC, IL12A, TEX15, GDNF, SYT1, WRNIP1, SLC2A3, COL10A1, IL3, SGCB, ZNF137P, CLEC4E, PRO2964,
KRT5, GABRQ, NOX3, APBA1, LGI1, RNF14, SPATS2L, PRG4, GEMIN7, CPA4, ERN1, FRS2, CSH2, SLC9A5, DEFA6, TLR1, MON2, CEP41, PLAUR, C5AR2, TAS2R8, ZC2HC1C, SAP30BP, S100A7, COPB1,
NAT8B, CDKL5, KRT37, EOGT, TMED9, S100A5, PCYOX1, BMP8B, TEAD1, TPST2, PLEKHH3, ST8SIA2, ADRA1B, TBC1D2, ZFP2, MYOT, RNASE6, TACC1, OR10H2, CAMK4, EIF3F, FCER1A, RHCG, DDI2, TIE1,
COA1, ARHGEF10, OR11A1, GSC2, CDH9, SUN1, KCNV2, SLC5A12, STK38L, TPM1, PPBPP2, ADRB3, SOCS5, IL18RAP, CLDN11, CRYZL1, HYDIN, VPS50, SMARCA2, CYP4F8, NECTIN3, DUSP14, MYF5, CASQ2, AKAP6,
SEC61G, FMO3, ARB2A, C1orf105, KLHL29, MAGI1, NPHP1, TULP2, USP32, PRG2, RCAN1, THBS2, RGR, FXYD7, FAM186A, DNAI7, THUMPD1, DYM, ABCA1, KLF12, MLNR, ZNF432, ABCC8, ACTC1, CALY,
TFEC, EDIL3, PCDH11X, ITGA4, C8ORF60, PSG2, ZNF75D, PDE5A, STAG3L4, POLI, TENM4, PTGFR, DIRAS3, KITLG, ADAMTS6, TREM1, SRPX2, PCLO, RAB30, MLN, ACP3, TM6SF1, NEB, IL37, MAGOH2P,
CCND1, KRT33A, MAP1B, CDH11, ARHGAP10, SLC1A2, KCNJ12, SLC22A4, CCN2, TMEM165, PARP11, AP3B1, AKR1D1, NOS2, PLSCR2, ZNF132, SERPINB10, SIM1, ATXN3L, BZW1, LILRA1, TCF12, HYAL4, CST8, FGF17,
AFP, STOM, MAPK4, BIRC2, RASA1, SCN3B, NKAPD1, ZNF701, SLCO1C1, CCL19, LGALS4, PEX5L, PCDHGA11, SACS, CTBS, PSD3, LRRC31, KCND2, ATXN7L1, SLC25A46, ITGAV, TLE4, F13A1, TMEM143, SEMG1,
SLC17A2, ZNF157, UBE3C, SLC5A1, SLC5A4, FERRY3, GJA9, FTH1P5, BMP3, STAM2, ASTN1, OR2F2, COL5A2, C9, ZIC4, ANXA2P2, KLHL1, RAB9BP1, MAP4K5, CNTN2, PKP1, RBFOX1, KANSL1L, PRO2012, KIAA0408,
CRYBG3, LTF, TMEM127, MBNL1, CCDC47, SERPINB3, CFP, OMP, HTR2A, ELOC, MAFF, KRTAP2-4, TBX5, DBR1, CD34, GRK4, FGA, CEACAM21, PMS2P4, CADPS, ZCWPW1, RNF185, ALOX12B, RALB, SLC17A4,
SFTPA2, MC5R, TUBGCP5, DUSP8, DUSP10, PTGDR, PRKY, SEC24A, AOAH, NCAM2, PRR34, TMSB10, GJA1, ARHGAP24, EHBP1, DMRT1, DAB2, RINT1, SOX21, ANKRA2, TSPAN5, FTCD, ASCC3, CEP135, TPH1,
PSG9, SLC14A1, COL11A1, STK32B, RCN3, FGF5, STAP1, TGFBR1, SVEP1, CXCL14, IL7R, COL3A1, BGN, PDE4DIP, USP2, INSIG2, ITPR1, ABLIM3, METTL16, USP29, MAGEC3, CDH8, AMPD1, PNLIPRP2, TUBA1A,
MGAT5, IL1RAPL2, HS2ST1, CSF3R, WDR1, DYNC1LI1, ZNF682, MORC1, CERNA1, FRZB, AAMDC, LRP12, CYP2R1, RAB23, MYDGF, KRT1, SOX3, SCN11A, ALCAM, IMPG2, ZNF23, MYH7B, LMCD1, DPEP2, RNF39,
TXK, H4C7, UGDH, SNRPN, ATP11B, PLS3, IGFBP7, HPD, H4C6, FAM124B, CRTAP, ZNF528, GRIN2B, HIF1A, KCNA5, MYOM1, NDUFA6, ZEB2, MMP20, CLDN18, SP4, ADAM9, ELL2, NELL1, MTUS2,
RALA, GNLY, PAFAH1B1, KIF5A, NTN3, LMX1B, CACNB4, TNFSF8, KLF2, B3GALT5, GRB10, BCL2L10, SCN7A, ABCB11, KIF17, ATG3, FOXE3, RBMS3, AURKC, FAM168A, UFSP2, EOLA1, KIF23, EPHX3, CRB1,
FST, IFNA5, TDRKH, GLP2R, RYR3, TMEM100, PSMC3, OR7E24, SETD4, ZMAT3, KRT9, H3C1, SERINC5, MAST1, HAUS3, BLTP1, CDC73, ZEB1, DDX5, KCNJ1, ANAPC10, UFM1, APOC3, SEC63, ZNF407,
LAMP5, MUC7, IFT70A, NAIP, APOA2, SERHL2, KRABD4, SIGLEC9, ADGRV1, GUCA1A, ITIH3, AMH, ESRRB, GBE1, RAX, MYBL1, MLLT1, ENAH, CACNA1G, DKK4, KLRB1, MYH13, OXTR, TEX41, ASCL2,
CBR4, HNRNPH1, P3H3, PGM5, CHMP5, DLGAP2, DCHS2, DCN, LBH, ADAP2, PSG6, SIGLEC15, LRRC15, CEMIP, PRRX1, PSTPIP2, DCHS1, CYRIA, SOX11, FILIP1L, DYSF, WNT16, NEU3, CYP2B6, PARVA,
PVR, MYO1E, BDNF, TTTY2, YWHAQ, CLEC7A, NUDT2, GABRG2, PLN, FLNC, ATF7, ANKRD34C, CXXC4, BMPR1B, RLN1, DACT1, LUZP2, CT55, JAG1, CALD1, F2RL2, HTN1, CTSE, TCP10L3, ALOXE3,
ANTXR1, SPAG11B, FBXO3, ACE2, MAGOHB, CLEC5A, ZBTB16, TDRD12, IL36R, CCSER2, TSNAXIP1, CAPRIN2, MUC5B, ADRB1, ATP6V1E1, CELA2B, ZBTB33, ZNF155, GNAT2, PXDC1, PTPRJ, MRFAP1L1, LRIT1, HLA-DRB4, COA3,
CCL11, MYBPC1, CZIB, TNFRSF17, FSCN2, DKKL1, CNTN6, CD1D, ZNF821, RIMS1, SPO11, CLIC4, EMCN, PGK2, FGL2, SMR3B, TRPA1, RAP2B, SLC7A4, CYP11A1, TESMIN, MS4A1, LRRN3, MXRA7, TBXT,
COPZ2, LCOR, TPMT, EFNA2, CROCCP3, DLK2, ARMCX6, OR7C2, GOLGA1, CATR1, KCNAB3, BMP10, PHAF1, TCF21, BTBD18, WNT8B, TXLNGY, LIPF, ZNF426, RNF141, ST18, GNL2, TM2D1, MORC3, GPR171,
CSGALNACT2, SRY, ZNF223, INHBA, RETN, FCHSD2, NPY1R, MICOS10P1, CYP2U1, MOSPD1, IKZF4, ADAM7, LHX5, ADAM18, CCNH, BCL11B, CYP3A7, CCDC170, CPEB3, COLQ, NMT2, UGT2B15, AFM, TRPC7, GALR2,
COL2A1, RSPH14, ZNF471, S1PR1, FOSB, NEFL, UBQLN3, F13B, SLC7A10, BCL10, NKX3-2, SIL1, LAPTM4A, IGLV2-23, HSPA13, PPY2P, GET1, SAG, VEGFC, DERL2, PRRG3, ANKH, PCDHB8, H2AC8, TMPRSS6,
FCGR1BP, CSRP1, PSG4, CHRNA9, SULT1C2, PDE3A, LMO3, BLK, SCRG1, CXCL12, PDE1C, SLC2A5, LAMA4, CSPG4, MATN1, SERPINI2, XYLT1, MUSK, STIL, AKAP5, ALOX15, WASHC4, SERPINC1, GPR52, SNTG2,
NTN1, MYH6, KLF7, CORIN, RFX1, RASSF9, ID3, OR7E87P, DOCK5, CRYBB2P1, ARHGAP6, CFHR5, TMPRSS11D, LOC100506571, ENC1, CYP3A43, MMP10, OR7E19P, ADAM2, HTR7P1, MS4A3, PSD, PLAA, TP53AIP1, ACRV1,
SSX5, SLC30A10, RLF, NACC2, SRD5A3, SCN1A, CLSPN, PLA2R1, RBM22, BAIAP2L2, SLCO5A1, ITGA5, HESX1, NRP1, TAF7L, TNNC2, IL4, NTS, LHCGR, TAS2R4, ASB1, SERPINB4, RNF11, EEA1, NEUROD6,
SEC13, PARD6B, TRBV10-2, GLRA1, SERINC1, DNAI2, ZNF468, GCG, CHRNA10, NXF3, SLC25A14, ALPI, ACADL, NDUFS6, MMP12, FN1, EMC2, MEF2A, CELA3A, ACTL7B, ELOVL6, EIF2B3, MAP3K19, PPP3CC, P2RY14,
HNRNPH2, KIDINS220, CORO1C, CHD9, PCNP, LPA, ASGR1, HIKESHI, IFNA17, LRP1B, SCG2, RERGL, RCBTB1, GNAT3

Low expression (1038):
INKA2, ITGB7, POU6F1, LIMS2, EPO, MAN2B1, ALDH4A1, LIPE, UNG, CUL9, TAB1, DTX2, SLC12A9, DUSP13B, BANP, LTBR, PSD4, CAD, CDCA4, PPRC1, SF1, OSBP2, TENT5C, CHD8, RABEP2,
SLC5A7, ETV4, AFG3L2, DENND4B, BCKDHA, C2orf42, SLC52A2, GGTLC2, SGF29, YY1, VARS1, MCRS1, UNC119, SNRNP70, BAHD1, CLK2, ABT1, RITA1, IFRD2, ZNF768, RANBP3, PNKP, RAMP1, CC2D1A, THAP11,
MRPL2, ZNF219, ORC2, UBTF, NELFE, MMS19, COL11A2, HGH1, TRAF4, HLA-DMB, SFSWAP, PTCD3, CDC34, ATF5, RPS27, TOMM40, HDGF, DLGAP5, UBL5, RFX5, HTRA2, GIT1, PTGES2, ACTR5, KCNQ1DN,
ZIM2, SETD5, EDC4, PCBP1, DDX24, PXMP2, MRPL4, UBFD1, MTOR, C6orf47, ANTKMT, SMG5, RPS6KA1, RPS10, CPTP, ATG2A, FZR1, SPSB3, GAMT, MZT2A, RPL36, MTA1, JTB, PTPN9, MEN1,
MAP4K1, CUL7, POLR2A, IRF3, ARMC6, STK11, WFDC2, POLR2H, RPL41, GFUS, NLE1, USP5, CLBA1, PRDX3, CORO7, INTS14, THAP4, RALGDS, ATN1, ATF6B, SETD1A, DNAAF1, ATXN2L, HIF3A, BOP1,
EVX1, ZNF787, MFHAS1, TRIM28, USP20, PATZ1, EPHB3, CNOT3, SH2B2, AFTPH, PRMT2IP, WAC, CDT1, RHBDD3, CDK16, B4GALT3, RPRD2, CDK4, SLC25A22, CPNE7, SPATA20, PARP1, PRR15L, ALDH6A1, MAIP1,
E2F5, ZNF282, FXR2, RFPL3, ZDHHC14, MAGEL2, SYNGR2, PPP1R10, SOX15, ECEL1, MINK1, ZNF444, GLYR1, SCAP, PABPC1, GCDH, PPP6R1, UNC93B1, SFI1, TRIP10, ADORA3, PPIL2, TPRA1, GNAS, TROAP,
SCARB1, NFKBIL1, PLAGL2, ACIN1, DCTN1, RPIA, CPLANE2, VRK3, MLLT10, KLK10, ZBTB22, SCAMP3, GPS1, UBE3B, USP21, CNPY2, MKNK2, TBL3, SPR, DDX54, DOHH, CDC42EP1, PABPN1, TYMS, DMPK,
SNRPG, CD79A, C1orf35, EPHB4, TMEM39B, CLN6, CD320, CNP, SPTBN4, AHCY, POGK, CPNE1, RPL21, RPL30, MAPK8IP3, PRCC, NENF, TRIM27, NME6, AHSA1, EML2, LRRN2, BTNL3, PTGES3, CCNO,
CCT3, CASZ1, USB1, ANAPC1, MAPKAPK5, RPL10A, NR4A1, TUFM, RBM42, FPGS, NR2F6, PLCB3, SCAMP4, HS3ST2, ANKZF1, SNUPN, STXBP2, CCS, SLC44A4, RSPH6A, PCDHB11, NCAN, NOLC1, TUSC2, MIIP,
H2BC9, CSTF2T, USP13, IQCC, THOC6, VPS72, MRPL12, ALOX15B, EPHX1, CHD1L, TMCO6, TCTN3, C9orf40, APRT, PRUNE1, TSEN34, TREM2, BAG6, TPSB2, OGFR, TERT, ITPKC, TMEM160, USH1C, AAAS,
DGAT1, ERP29, GRINA, PLEKHM2, MYBL2, ISG20L2, ACTMAP, TRIM15, MZT2B, GCKR, ELF1, RANGAP1, ARHGAP44, DHRS12, PSME1, NFKBIA, SGSM3, CCT4, TMEM59L, GPRIN2, FAM174C, NDUFA3, CD83, DPAGT1, SREBF1,
RNF220, CD3E, CAPN10, CXCR5, MOB3B, SPATA2, CTBP1, HGS, PABPC3, BRD2, HNRNPUL1, ADPRH, SAC3D1, ATXN2, APEX2, CPSF1, KMT5A, DVL2, CYC1, NPDC1, ABCB6, CD177, EMID1, GPBP1L1, MTMR4,
CSNK2B, EFNA1, CARHSP1, TMEM164, OGG1, GMPPA, HSPBP1, POU5F1P3, P2RX1, MAP6D1, MFN2, RBM38, FUZ, CNMD, FOXK2, FBL, GRP, GNB2, RPS29, UBIAD1, POLG, ICAM5, ASF1B, IVL, ATP5F1B,
KLK3, ZNF174, MINDY1, TWNK, POLD1, PGLYRP4, KDM5C, POP7, ARNT, NTSR2, GPHN, PPP1R37, PPM1G, FKBP8, POLD2, FAF1, LINC00652, SLC6A12, ADAR, HSP90AA1, KCNB1, SIVA1, GAA, CDC25A, SENP3,
RBBP8, IL2RG, LOC100286895, TRAPPC9, CERS2, RNF44, GFOD2, SUV39H1, USF2, PEBP1, EHMT2, ELK1, EIF4B, RNF40, TPSAB1, UBA52, NFKBIB, ADAM30, NCLN, ADRM1, SF3B4, NFKB2, TRMT61A, ABCB9, CSNK1G2,
RPS24, UBR7, STRA6, IL19, PRODH2, SMARCC2, SEC24C, SLC22A14, KRT19P2, BRF1, ZNF688, NAA10, PGP, MAZ, H2AC4, EIF4A3, RXRB, ACAP1, RNF187, POLR3K, NPLOC4, BSPRY, GGNBP2, AKAP1, CNR2,
YPEL1, PSPC1, CYP17A1, MED25, PMFBP1, STRADA, RBMX, OVGP1, DCAF7, CS, LRPPRC, ARRB2, LCN2, PSMB5, FICD, EBI3, KCNG2, TRPM8, DHX30, RPL32, TNS2, C1QL1, SORD, EXTL1, NOSIP,
ANAPC2, BLOC1S1, AKAP3, CTDSP1, ALDH9A1, SMG8, SLC5A5, CIC, CAMK2G, PPP1R11, CALCOCO1, B3GNT2, EMC9, ARAP1, RCHY1, CEBPZ, MRPS34, PTBP1, ASRGL1, STK24, SETDB1, ATIC, BRD3, ZNF263, RMND5A,
PAK4, PRPH2, NPM3, F12, ZNF335, ST6GALNAC4, POLR1D, POLR3E, GFOD1, CDC123, TIMM9, ELL, TMEM161A, ATP5F1D, POLR3D, RPL12, GPT, CDK5R2, CCDC33, CSK, KCNMB4, TNFRSF13B, TIAL1, VAC14, GJB1,
PRRC2A, THRB, ADM2, LY86, TRMT1L, STARD7, SFT2D2, GSS, WNT6, AUP1, KRT83, RAB15, EXD3, RTRAF, NAGPA, LYPD3, IL12RB1, MRM3, ZNF500, SLC25A1, PFDN2, C19orf53, IPO9, RPS12, TADA3,
SLIT1, CWF19L1, FAM3A, RPL36A, CHRNE, PTOV1, MCF2L, SLC5A6, UBA1, OCEL1, AHCYL1, MEPE, SPAG11A, PHYHIP, NISCH, IHH, DVL1, MRM1, RBM14, PSMA3, ZNF646, DFFA, OR7E47P, AGRN, C8A,
CHODL, RIOX1, REEP2, GPR15, DALRD3, HABP2, EIF3A, EHMT1, CCNP, LBR, PUM2, DNAJC1, RPLP0, NTSR1, MRPL9, CLPS, UBE2O, TPT1, PCCB, NCR2, GLS2, RHOT2, LHPP, TLE5, RPS6KB2,
PRL, PHB2, TKT, SPIDR, SYMPK, FLAD1, HUWE1, GATB, RNPEPL1, CD1A, SCNN1A, ECSIT, DMWD, ACSBG2, MOGS, FBRS, NCOA4, NAA60, GGTLC1, DCAF11, FGF16, ADGRB1, WASF2, H2AC18, SSBP3,
PYGL, SEPHS1, DCXR, KLHDC3, MRPS2, ING1, ARR3, TYR, GNL1, CACFD1, CYB5R2, ZNF507, TLR5, EXOSC4, RAD23A, NDUFC1, SUPT6H, PPIF, C10orf95, PABPC4, LMAN1L, GRM6, PHF8, CSNK2A2, NFATC3,
STARD3, PCID2, LTA4H, IRGC, SYT2, TSPO2, NXF2, FRMD1, VDR, DNAJB2, EIF3I, H6PD, APEX1, SCN5A, ZSCAN31, RBM23, TSHZ2, RDH5, SINHCAF, SLC38A7, ERCC3, REL, EEF1D, MLF2, ASB6,
PCBD1, CORO1B, ALK, NOP56, OR10C1, NME3, CCRL2, OLA1, GMDS, CXCR3, PEF1, ME2, IL17RA, MUC1, ICMT, NACA, CTCF, PRIM1, B4GALT7, PTMS, REG3A, SLC35F6, HMGA1, BAG2, FAM50A,
NFIB, STAT6, ZFTRAF1, LSM6, PSMG2, GDE1, HNRNPC, RBM10, UNC13B, PPA1, TRIM62, PIK3IP1, GLI3, PNP, TCF20, SPEN, DUSP2, PLVAP, RAN, NOP53, DPF3, NUP133, PISD, LY6E, CHMP7,
TAF1B, TMEM63A, CDX1, SDR39U1, ADA, KCNC2, MTHFS, IRF5, HNRNPF, GIPC1, PLEKHG3, GTF3C2, SAV1, DHODH, HYAL3, CTDNEP1, CD2BP2, KLF3, GNA15, PAX1, GJD2, PASK, GAST, URB2, HAUS4,
GCNT3, C12orf43, OXCT2, CLK3, GDF2, FNDC8, SLIRP, CSTF3, PIK3C2B, VANGL1, GGA2, KCNIP2, TBL1Y, EIF3E, KHSRP, RPS18, COL17A1, DOK3, ABCD1, USP14, HMGXB3, METTL25B, ZBTB5, MXI1, SLC66A1,
LRBA, SBNO2, RPL19, ECHS1, OPRK1, SLC1A5, SUPT5H, CHST10, RPLP1, YIF1B, RPS16, TMEM106C, TNR, CHMP1A, CRY2, NUDT18, LDLRAP1, LRCH4, TYK2, SLC38A3, SLC7A9, FEV, ZSWIM8, FBXO46, ARID1A,
MAPKAPK2, CHPF, SRRT, ANXA11, GGT1, LHB, PAF1, KCNK7, TCOF1, MPP2, KCNA1, CKMT2, CLCN7, PGAP6, MED16, NBEAL2, PNPLA4, ZNF710, PITX3, PRLH, FBXL18, STAG3, PDK2, WWC1, RAP1GAP,
FOLR3, HYOU1, ARF3, RPS6, NR0B2, HOXB1, TBX2, SLC35E2B, DOK4, TAF5L, ATP5F1C, GCGR, MARK2, ACADS, TAF15, CATSPERZ, PRKAR2A, PRDM5, A1CF, TBKBP1, MRPS7, SUMO2, FASN, INPPL1, LMTK1,
KLHL12, NSD1, HDAC6, TNFRSF4, EGLN2, CLSTN3, KRT23, FBXO21, ADGRG3, CD300C, RHBG, AXIN1, TONSL, F11R, CD53, NFKB1, NTHL1, THOP1, DLG4, LST1, RBBP9, BCS1L, TDP1, BRD4, MDH1,
CDCA3, ASGR2, KIF1C, COPS7B, AIF1, TSC2, CEP85, FOXH1, SLC6A13, KDM8, KATNB1, PPP2R1A, NOP14, COX15, UIMC1, WIPF2, IMPDH2, HCRT, SMAD1, GNG3, TELO2, YBX1, LYN, ZNF8, EIF3G,
CIDEC, DAXX, SERGEF, PIEZO1, ANKRD26, RPL35A, GLRX2, KHDRBS1, MC1R, NSMF, RASAL1, PIGP, ZNF212, BAZ2A, ORAI3, ARSA, CYP19A1, NUDC, PEX6, FKBP4, MTMR11, TYRO3, KTN1, WAS, SUOX,
PRPSAP2, MAPK7, KLK8, PEX10, ARHGEF1, ANP32B, APEH, ZNF593, NLGN3, WDR76, MYL10, TNK1, CLTB, CARM1, ADAMTS13, P2RY4, FBXO7, ACAD10, SMARCAL1, RNF34, EIF2B4, MTARC2, WNT2, PML, KEAP1,
ILF3, ZBTB48, TSPAN14, MYBBP1A, MAK16, MAD2L1BP, PAFAH1B3, MRPS16, CLEC1A, HPS6, FGF23, SNRPA, AGPAT2, PPP1R14B, DNM2, CDKN1C, METTL17, PAIP2B, HMX1, FBXL14, KCNQ1, SDK2, EFNB1, PTPRH, LOC100507424,
A4GNT, PPP1R13B, BOK, MSRB1, MCM3, MYO1A, XPNPEP2, MGC2889, THUMPD2, SOX5, ISOC1, MUTYH, PDIA5, SIX5, TFAP2B, H1-4, PRSS50, LRRC61, LARP4B, CAB39L, FLOT2, PGD, SUZ12, MAML3, SLCO4A1,
GID8, SPOUT1, GRIN2D, KIR2DL2, ASCC2, SLC61A1, REPIN1, ABL2, IL2RB, LTB4R, OBP2A, TRIM33, CCT7, FBXO2, ADAM15, GALK1, CHST8, CES1, FAM86C1P, VEGFB, FHOD1, ZFAND6, TIMELESS, MAP3K10, MRPL48,
FOXN1, CLDN17, SMYD5, RNF8, KCNAB2, CDH22, NCAPD2, DMBT1, ABCD3, GPAA1, PFKFB4, RASGRP2, LIN28A, SRM, IQSEC3, C1orf159, GPR68, SLC12A4, A4GALT, DLST, WRAP53, CNOT1, ZNF205, ERAL1, SCN4A,
PRKX, NAXD, AMFR, COG2, RIC8B, SLC25A3, IP6K1, IMPA2, MED15, OAS1, NEMF, MAP1S, HDAC7
